# VOCLOSPORIN

Organism: Homo sapiens
Source: DGIdb

Targets (5):
- PPP3CB (protein phosphatase 3 catalytic subunit beta): TdgClinicalTrial
- PPP3CA (protein phosphatase 3 catalytic subunit alpha): inhibitor; ChEMBL, TTD, TdgClinicalTrial
- NGFR (nerve growth factor receptor): TTD
- PPP3CC (protein phosphatase 3 catalytic subunit gamma): TdgClinicalTrial
- PPIA (peptidylprolyl isomerase A): inhibitor; GuideToPharmacology, TdgClinicalTrial
